microRNA set: toll-like receptor 9 signaling pathway (GO:0034162)
Species: Homo sapiens
Database: miEAA, GO Annotations indirect mature

microRNAs (186):
hsa-miR-1-3p, hsa-miR-106a-5p, hsa-miR-106b-5p, hsa-miR-10a-3p, hsa-miR-1180-3p, hsa-miR-1207-5p, hsa-miR-1226-3p, hsa-miR-1234-3p, hsa-miR-1249-5p, hsa-miR-1273h-5p, hsa-miR-1304-3p, hsa-miR-132-3p, hsa-miR-1321, hsa-miR-142-3p, hsa-miR-142-5p, hsa-miR-146a-5p, hsa-miR-146b-3p, hsa-miR-146b-5p, hsa-miR-149-3p, hsa-miR-150-5p, hsa-miR-151a-5p, hsa-miR-151b, hsa-miR-17-5p, hsa-miR-1827, hsa-miR-186-3p,
hsa-miR-1909-3p, hsa-miR-192-5p, hsa-miR-193b-3p, hsa-miR-204-3p, hsa-miR-20a-5p, hsa-miR-20b-5p, hsa-miR-21-5p, hsa-miR-212-3p, hsa-miR-215-5p, hsa-miR-218-1-3p, hsa-miR-218-5p, hsa-miR-222-3p, hsa-miR-24-3p, hsa-miR-26a-5p, hsa-miR-26b-5p, hsa-miR-302a-3p, hsa-miR-302b-3p, hsa-miR-302c-3p, hsa-miR-302d-3p, hsa-miR-302e, hsa-miR-3074-5p, hsa-miR-30a-5p, hsa-miR-30b-3p, hsa-miR-30b-5p, hsa-miR-30c-5p,
hsa-miR-30d-5p, hsa-miR-30e-5p, hsa-miR-3163, hsa-miR-3178, hsa-miR-3192-5p, hsa-miR-32-5p, hsa-miR-326, hsa-miR-328-3p, hsa-miR-329-3p, hsa-miR-330-5p, hsa-miR-335-5p, hsa-miR-340-5p, hsa-miR-362-3p, hsa-miR-3689a-3p, hsa-miR-3689b-3p, hsa-miR-3689c, hsa-miR-370-3p, hsa-miR-372-3p, hsa-miR-373-3p, hsa-miR-383-3p, hsa-miR-3929, hsa-miR-423-3p, hsa-miR-4284, hsa-miR-4285, hsa-miR-4292,
hsa-miR-4308, hsa-miR-4314, hsa-miR-4327, hsa-miR-4478, hsa-miR-4510, hsa-miR-4646-5p, hsa-miR-4649-3p, hsa-miR-4728-5p, hsa-miR-4731-5p, hsa-miR-4739, hsa-miR-4756-5p, hsa-miR-4763-3p, hsa-miR-4772-3p, hsa-miR-4779, hsa-miR-4795-3p, hsa-miR-485-5p, hsa-miR-490-3p, hsa-miR-5008-5p, hsa-miR-5089-5p, hsa-miR-512-3p, hsa-miR-514a-5p, hsa-miR-519d-3p, hsa-miR-520a-3p, hsa-miR-520b-3p, hsa-miR-520c-3p,
hsa-miR-520d-3p, hsa-miR-520e-3p, hsa-miR-520g-3p, hsa-miR-520h, hsa-miR-526b-3p, hsa-miR-548a-5p, hsa-miR-548ab, hsa-miR-548ad-5p, hsa-miR-548ae-5p, hsa-miR-548ak, hsa-miR-548am-5p, hsa-miR-548ap-5p, hsa-miR-548aq-5p, hsa-miR-548ar-5p, hsa-miR-548as-5p, hsa-miR-548au-5p, hsa-miR-548av-5p, hsa-miR-548ay-5p, hsa-miR-548b-5p, hsa-miR-548bb-5p, hsa-miR-548c-3p, hsa-miR-548c-5p, hsa-miR-548d-5p, hsa-miR-548h-5p, hsa-miR-548i,
hsa-miR-548j-5p, hsa-miR-548k, hsa-miR-548l, hsa-miR-548o-5p, hsa-miR-548w, hsa-miR-548y, hsa-miR-552-3p, hsa-miR-5589-5p, hsa-miR-559, hsa-miR-5590-3p, hsa-miR-570-3p, hsa-miR-595, hsa-miR-6089, hsa-miR-610, hsa-miR-6127, hsa-miR-6129, hsa-miR-6130, hsa-miR-6133, hsa-miR-619-5p, hsa-miR-628-5p, hsa-miR-636, hsa-miR-648, hsa-miR-6506-5p, hsa-miR-6512-3p, hsa-miR-665,
hsa-miR-6716-5p, hsa-miR-6720-5p, hsa-miR-6722-3p, hsa-miR-6778-3p, hsa-miR-6779-5p, hsa-miR-6780a-5p, hsa-miR-6783-5p, hsa-miR-6785-5p, hsa-miR-6791-5p, hsa-miR-6797-5p, hsa-miR-6799-5p, hsa-miR-6800-5p, hsa-miR-6808-5p, hsa-miR-6883-5p, hsa-miR-6884-5p, hsa-miR-6890-3p, hsa-miR-6893-3p, hsa-miR-6893-5p, hsa-miR-7106-5p, hsa-miR-7107-5p, hsa-miR-7113-3p, hsa-miR-7151-3p, hsa-miR-7152-5p, hsa-miR-7160-5p, hsa-miR-7162-3p,
hsa-miR-744-5p, hsa-miR-7851-3p, hsa-miR-7977, hsa-miR-8054, hsa-miR-8485, hsa-miR-889-3p, hsa-miR-92a-3p, hsa-miR-92b-3p, hsa-miR-93-3p, hsa-miR-93-5p, hsa-miR-940
